ADCY3
Homo sapiens, Enrichr library BioPlex 2017

Set type: proteins that physically interact with the named protein or belong to its complex
Resource: http://bioplex.hms.harvard.edu/

Genes (11):
SLC17A2, ANKMY2, CD79B, KCNA5, LGALS3, IZUMO1, SLC4A8, IL17RC, CNGA3, ASIC4, PCDHGA5
